Organism: Drosophila melanogaster
Source: FlyEnrichr library GO Biological Process 2018
Set type: genes annotated to a Gene Ontology biological process

Genes (44):
- 14-3-3epsilon (14-3-3epsilon)
- 14-3-3zeta (14-3-3zeta)
- ave (aveugle)
- betaggt-I (beta subunit of type I geranylgeranyl transferase)
- CG15611 (uncharacterized protein)
- CG2113 (uncharacterized protein)
- CG30440 (uncharacterized protein)
- CG30456
- CG34393 (uncharacterized protein)
- CG3630 (uncharacterized protein)
- CG42674 (uncharacterized protein)
- CG43102 (uncharacterized protein)
- CG43658 (uncharacterized protein)
- CG4853 (uncharacterized protein)
- CG7369 (uncharacterized protein)
- CG9098 (uncharacterized protein)
- Cka (Connector of kinase to AP-1)
- cnk (connector enhancer of ksr)
- cyst (cysts)
- Efa6 (Exchange factor for Arf 6)
- Exn (Ephexin)
- Fgop2 (Fibroblast growth factor receptor 1 oncogene partner 2)
- Fnta (Farnesyl transferase alpha subunit)
- Hmgcr (HMG Coenzyme A reductase)
- ksr (kinase suppressor of ras)
- MESK2 (Misexpression suppressor of KSR 2)
- MESK4 (Misexpression suppressor of KSR 4)
- Mob4 (MOB kinase activator 4)
- PlexB (Plexin B)
- Pp1-87B (Protein phosphatase 1 at 87B)
- PsGEF (Protostome-specific GEF)
- Pura (Puratrophin-1-like)
- RhoGAP1A (Rho GTPase activating protein at 1A)
- RhoGEF2 (Rho guanine nucleotide exchange factor 2)
- RhoGEF4 (Rho guanine nucleotide exchange factor 4)
- RhoGEF64C (Rho guanine nucleotide exchange factor at 64C)
- siz (schizo)
- Slmap (Sarcolemma associated protein)
- Sos (Son of sevenless)
- step (steppke)
- Strip (Striatin interacting protein)
- Sumo (Small ubiquitin like modifier)
- Sur-8 (Sur-8)
- trio (trio)

Set: positive regulation of Ras protein signal transduction (GO:0046579)
